U2AF2 (Homo sapiens): relations recorded in curated interaction databases (part 1 of 2)

U2AF2 interacts with AAR2 (BioGRID) [PMID 28515276]; ACE2 (BioGRID) [PMID 36057605]; ACIN1 (IntAct/BioGRID) [PMID 26641092, 28514442, 33961781, 35271311]; ACTA1 (BioGRID) [PMID 35831314]; ACTB (BioGRID) [PMID 35831314]; ADARB1 (BioGRID) [PMID 32433965]; ADRM1 (BioGRID) [PMID 35831314]; AGR2 (BioGRID) [PMID 30575818]; AHNAK (BioGRID) [PMID 26641092]; AK2 (BioGRID) [PMID 26641092]; ALYREF (BioGRID) [PMID 15998806, 26641092]; ANAPC10 (HPRD) [PMID 15456888]; ANLN (BioGRID) [PMID 31586073]; ANP32A (BioGRID) [PMID 26641092]; ANXA1 (BioGRID) [PMID 26641092]; ANXA2 (BioGRID) [PMID 26641092]; ANXA5 (BioGRID) [PMID 26641092]; ANXA6 (BioGRID) [PMID 26641092]; APBB1 (BioGRID) [PMID 16055720]; APOA1 (BioGRID) [PMID 26641092]; AR (BioGRID) [PMID 35785414]; ARGLU1 (IntAct) [PMID 30698747]; ARHGAP1 (BioGRID) [PMID 35831314]; ARHGAP36 (IntAct/BioGRID) [PMID 32203420]; ARHGDIA (BioGRID) [PMID 26641092].
U2AF2 interacts with ARHGDIB (BioGRID) [PMID 26641092]; ARIH2 (BioGRID) [PMID 31253590]; ARL11 (BioGRID) [PMID 35844135]; ARPC1B (BioGRID) [PMID 26641092]; ATIC (BioGRID) [PMID 26641092]; ATP1A1 (BioGRID) [PMID 35681168]; ATXN1 (IntAct/BioGRID/HPRD) [PMID 16713569, 25959826]; BAG1 (BioGRID) [PMID 34428256]; BAP1 (BioGRID) [PMID 35446349]; BARD1 (BioGRID) [PMID 22990118]; BCAS2 (BioGRID) [PMID 21536736]; BCLAF1 (IntAct/BioGRID) [PMID 28514442, 33961781]; BEND7 (IntAct/BioGRID/HPRD) [PMID 16189514]; BIRC3 (BioGRID) [PMID 30948266]; BMI1 (IntAct) [PMID 34316702]; BRD3 (BioGRID) [PMID 31753913]; BRD4 (BioGRID) [PMID 31239290, 35987950]; BRD7 (BioGRID) [PMID 30940648]; BTF3 (BioGRID) [PMID 33644029]; BZW1 (BioGRID) [PMID 35831314]; C1QBP (IntAct/BioGRID) [PMID 28514442, 32877691, 33961781]; CAD (BioGRID) [PMID 35831314]; CALCOCO2 (BioGRID) [PMID 26641092]; CALM1 (BioGRID) [PMID 26641092]; CALM2 (BioGRID) [PMID 26641092].
U2AF2 interacts with CALM3 (BioGRID) [PMID 26641092]; CALR (BioGRID) [PMID 26641092]; CAND1 (IntAct/BioGRID) [PMID 21145461]; CANX (BioGRID) [PMID 26641092]; CAP1 (BioGRID) [PMID 26641092]; CAPRIN1 (BioGRID/HPRD) [PMID 11060040, 35831314]; CAPZB (BioGRID) [PMID 26641092, 35271311]; CASC3 (IntAct/BioGRID) [PMID 28514442, 33961781]; CASP3 (BIND) [PMID 16179924]; CCAR1 (IntAct/BioGRID) [PMID 22365833, 26641092, 35271311]; CCNF (BioGRID) [PMID 36114006]; CCNT1 (DIP) [PMID 20562857]; CCT2 (BioGRID) [PMID 26641092]; CCT6A (BioGRID) [PMID 26641092]; CCT8 (BioGRID) [PMID 26641092]; CDC37 (BioGRID) [PMID 26641092]; CDC42 (BioGRID) [PMID 31478661]; CDC5L (IntAct/BioGRID) [PMID 20467437, 21536736, 22939629, 26641092, 35831314]; CDK9 (DIP) [PMID 20562857]; CDV3 (BioGRID) [PMID 26641092]; CELF1 (BioGRID) [PMID 29395067]; CEP135 (IntAct) [PMID 35709258]; CEP63 (IntAct) [PMID 35709258]; CERK (IntAct/BioGRID) [PMID 26496610]; CFL1 (BioGRID) [PMID 26641092].
U2AF2 interacts with CHCHD1 (BioGRID) [PMID 32877691]; CHCHD10 (IntAct/BioGRID) [PMID 28514442]; CHD3 (BioGRID) [PMID 28977666]; CHD4 (BioGRID) [PMID 28977666]; CHD8 (BioGRID) [PMID 26344197]; CHERP (IntAct/BioGRID) [PMID 22365833, 35831314]; CHIC2 (IntAct/BioGRID/HPRD) [PMID 16189514]; CHMP4B (BioGRID) [PMID 31586073]; CHTOP (BioGRID) [PMID 26641092]; CIC (BioGRID) [PMID 29844126]; CIT (BioGRID) [PMID 31586073]; CLASRP (IntAct/BioGRID) [PMID 28514442, 33961781]; CLIC1 (BioGRID) [PMID 26641092]; CLK2 (IntAct/BioGRID) [PMID 28514442]; CLK3 (IntAct/BioGRID) [PMID 28514442, 33961781]; CLP1 (HPRD) [PMID 11060040]; CLTC (BioGRID) [PMID 26641092]; CMTR1 (BioGRID) [PMID 30320910]; CNN2 (BioGRID) [PMID 26641092]; COPS5 (IntAct/BioGRID) [PMID 21145461]; CORO1A (BioGRID) [PMID 26641092]; COX7A2L (BioGRID) [PMID 22939629]; CPSF1 (HPRD) [PMID 17289029]; CPSF3 (BioGRID) [PMID 35831314]; CPSF6 (BioGRID/HPRD) [PMID 11060040, 22939629, 26641092, 35831314].
U2AF2 interacts with CPSF7 (IntAct/BioGRID/HPRD) [PMID 17024186, 35831314]; CRBN (BioGRID) [PMID 26990986]; CRNKL1 (BioGRID) [PMID 35831314]; CTCF (BioGRID) [PMID 35831314]; CTNNB1 (HPRD) [PMID 17289029]; CTNNBL1 (BioGRID) [PMID 35831314]; CUL1 (IntAct/BioGRID) [PMID 21145461]; CUL3 (IntAct/BioGRID) [PMID 21145461, 35563538]; CUL4B (BioGRID) [PMID 28225217]; CUL5 (IntAct/BioGRID) [PMID 21145461]; CUL7 (BioGRID) [PMID 24711643]; CWC15 (BioGRID) [PMID 35831314]; DACH1 (IntAct/BioGRID) [PMID 25416956]; DAP3 (IntAct/BioGRID) [PMID 28514442]; DARS1 (BioGRID) [PMID 26641092]; DDA1 (BioGRID) [PMID 37689310]; DDB1 (BioGRID) [PMID 35831314]; DDRGK1 (BioGRID) [PMID 32807901]; DDX17 (IntAct/BioGRID) [PMID 22365833, 26641092]; DDX21 (BioGRID) [PMID 26641092]; DDX23 (BioGRID) [PMID 35271311]; DDX39B (BIND/IntAct/BioGRID) [PMID 9242493, 26641092, 32296183, 35831314]; DDX3X (BioGRID) [PMID 22939629]; DDX41 (IntAct) [PMID 25920683]; DDX42 (BioGRID) [PMID 35271311].
U2AF2 interacts with DDX46 (BioGRID) [PMID 35831314]; DDX5 (BioGRID) [PMID 22939629, 26641092]; DDX6 (HPRD) [PMID 8816452]; DGCR8 (BioGRID) [PMID 33961781]; DHX15 (BioGRID) [PMID 26641092, 35831314]; DHX16 (BioGRID) [PMID 35831314]; DHX9 (BioGRID) [PMID 26641092]; DKC1 (IntAct/BioGRID) [PMID 28514442]; DNAJA1 (BioGRID) [PMID 35831314]; DNAJB4 (HPRD) [PMID 17289029]; DNAJC7 (BioGRID) [PMID 35831314]; DNAJC8 (BioGRID) [PMID 35271311, 35831314]; DPPA2 (IntAct/BioGRID/HPRD) [PMID 16189514]; DUSP1 (IntAct/BioGRID) [PMID 31980649]; DVL2 (IntAct/BioGRID/HPRD) [PMID 16189514]; DYNC1H1 (BioGRID) [PMID 22939629]; DYNC1I2 (BioGRID) [PMID 35831314]; ECT2 (BioGRID) [PMID 31586073]; EED (BioGRID) [PMID 24457600]; EEF1A1 (BioGRID) [PMID 26641092]; EEF1D (BioGRID) [PMID 26641092]; EEF2 (BioGRID) [PMID 26641092]; EFTUD2 (BioGRID/HPRD) [PMID 12403470, 12456665, 26641092, 28515276]; EGFR (BioGRID) [PMID 28065597]; EIF3A (BioGRID) [PMID 26641092].
U2AF2 interacts with EIF4A1 (BioGRID) [PMID 26641092]; EIF4A3 (BioGRID) [PMID 26641092]; EIF4H (BioGRID) [PMID 26641092]; EIF5A (BioGRID) [PMID 26641092]; ELAVL1 (BioGRID) [PMID 26641092, 29395067]; EP300 (BioGRID) [PMID 33742100]; EPB41 (HPRD) [PMID 9645944]; EPRS1 (BioGRID) [PMID 26641092]; ERCC3 (BioGRID) [PMID 35831314]; ESR1 (IntAct/BioGRID) [PMID 21182205]; ESYT1 (BioGRID) [PMID 26641092]; EVL (BioGRID) [PMID 26641092]; EWSR1 (BioGRID) [PMID 24999758]; EZH2 (BioGRID) [PMID 24457600]; EZR (BioGRID) [PMID 26641092]; FABP5 (BioGRID) [PMID 26641092]; FAM107B (BioGRID) [PMID 26641092]; FAS (BIND) [PMID 16109372]; FBL (IntAct/BioGRID) [PMID 21326211, 26641092]; FBXW7 (BioGRID) [PMID 33658012]; FHL1 (BioGRID) [PMID 24981860]; FLNA (BioGRID) [PMID 35831314]; FLOT1 (BioGRID) [PMID 26641092]; FLOT2 (BioGRID) [PMID 26641092]; FOLR1 (BioGRID) [PMID 34185411].
U2AF2 interacts with FTSJ1 (IntAct) [PMID 17353931]; FTSJ3 (BioGRID) [PMID 33961781]; FUBP1 (IntAct/BioGRID) [PMID 26641092, 32296183]; FZR1 (BioGRID) [PMID 33306668]; GABARAP (IntAct) [PMID 20562859]; GABARAPL1 (IntAct) [PMID 20562859]; GABARAPL2 (IntAct) [PMID 20562859]; GANAB (BioGRID) [PMID 26641092]; GBP1 (BioGRID) [PMID 26641092]; GBP2 (BioGRID) [PMID 26641092]; GDI2 (BioGRID) [PMID 26641092]; GEMIN2 (HPRD) [PMID 9447963]; GH1 (IntAct) [PMID 17353931]; GIGYF2 (BioGRID) [PMID 20696395]; GLIS2 (IntAct/BioGRID/HPRD) [PMID 17289029]; GLUD1 (BioGRID) [PMID 26641092]; GMFG (BioGRID) [PMID 26641092]; GNAI2 (BioGRID) [PMID 26641092]; GOLGA3 (BioGRID) [PMID 35831314]; GOLGA4 (BioGRID) [PMID 35831314]; GOT2 (BioGRID) [PMID 26641092]; GPATCH11 (IntAct/BioGRID) [PMID 28514442, 33961781]; GPATCH8 (IntAct/BioGRID) [PMID 28514442, 33961781]; GPI (BioGRID) [PMID 26641092]; GPSM2 (HPRD) [PMID 17289029].
U2AF2 interacts with GRSF1 (BioGRID) [PMID 32877691]; GSK3A (BioGRID) [PMID 27684187]; GSPT1 (BioGRID) [PMID 35831314]; H2AC11 (IntAct/BioGRID) [PMID 28514442, 33961781]; H2AC13 (IntAct/BioGRID) [PMID 28514442, 33961781]; H2AC15 (IntAct/BioGRID) [PMID 28514442, 33961781]; H2AC16 (IntAct/BioGRID) [PMID 28514442, 33961781]; H2AC17 (IntAct/BioGRID) [PMID 28514442, 33961781]; H2AC4 (BioGRID) [PMID 27248496]; H2AC8 (BioGRID) [PMID 27248496]; H2AJ (BioGRID) [PMID 26641092]; H2BC3 (BioGRID) [PMID 27248496]; H3-3A (BioGRID) [PMID 35831314]; H3-3B (BioGRID) [PMID 35831314]; H4C1 (BioGRID) [PMID 27248496, 30804502]; H4C11 (BioGRID) [PMID 27248496, 30804502]; H4C12 (BioGRID) [PMID 27248496, 30804502]; H4C13 (BioGRID) [PMID 27248496, 30804502]; H4C14 (BioGRID) [PMID 27248496, 30804502]; H4C15 (BioGRID) [PMID 27248496, 30804502]; H4C16 (BioGRID) [PMID 27248496, 30804502]; H4C2 (BioGRID) [PMID 27248496, 30804502]; H4C3 (BioGRID) [PMID 27248496, 30804502]; H4C4 (BioGRID) [PMID 27248496, 30804502]; H4C5 (BioGRID) [PMID 27248496, 30804502].
U2AF2 interacts with H4C6 (BioGRID) [PMID 27248496, 30804502]; H4C8 (BioGRID) [PMID 27248496, 30804502]; H4C9 (BioGRID) [PMID 27248496, 30804502]; HAPSTR1 (BioGRID) [PMID 35776542]; HCFC1 (HPRD) [PMID 12456665]; HCLS1 (BioGRID) [PMID 26641092]; HDAC1 (BioGRID) [PMID 35831314]; HDAC3 (BioGRID) [PMID 35271311]; HDGF (BioGRID) [PMID 21907836, 26641092]; HDLBP (BioGRID) [PMID 36244648]; HECTD1 (BioGRID) [PMID 33711283]; HERC2 (BioGRID) [PMID 29511261]; HEXIM1 (DIP) [PMID 20562857]; HINT1 (BioGRID) [PMID 26641092]; HK1 (BioGRID) [PMID 26641092]; HLA-DMA (BioGRID) [PMID 21988832]; HMBOX1 (IntAct/BioGRID) [PMID 32296183]; HMG20B (BioGRID) [PMID 35831314]; HMGB1 (BioGRID) [PMID 26641092]; HMGB2 (BioGRID) [PMID 26641092]; HNRNPA0 (IntAct/BioGRID) [PMID 22365833, 26641092]; HNRNPA1 (BioGRID) [PMID 26641092, 34079125, 35831314]; HNRNPA2B1 (BioGRID) [PMID 26641092, 35831314]; HNRNPA3 (BioGRID) [PMID 26641092]; HNRNPAB (BioGRID) [PMID 26641092].
U2AF2 interacts with HNRNPC (BioGRID) [PMID 22939629, 26641092, 35831314]; HNRNPD (IntAct/BioGRID) [PMID 22365833, 26641092]; HNRNPDL (BioGRID) [PMID 22939629]; HNRNPF (BioGRID) [PMID 22939629, 26641092, 35831314]; HNRNPH1 (BioGRID) [PMID 22939629, 26641092, 26760575]; HNRNPK (IntAct/BioGRID) [PMID 22365833, 22939629, 26641092]; HNRNPL (BioGRID) [PMID 26641092, 28611215]; HNRNPM (BioGRID) [PMID 20467437, 22939629, 26641092, 35831314]; HNRNPR (BioGRID) [PMID 22939629, 26641092]; HNRNPU (BioGRID) [PMID 22939629, 26641092]; HOXA3 (BioGRID) [PMID 26641092]; HSP90AA1 (IntAct/BioGRID) [PMID 26496610, 26641092]; HSP90AB1 (BioGRID) [PMID 26641092]; HSP90B1 (BioGRID) [PMID 26641092]; HSPA1A (BioGRID) [PMID 26641092]; HSPA1B (BioGRID) [PMID 26641092]; HSPA5 (BioGRID) [PMID 26641092, 35831314]; HSPA7 (BioGRID) [PMID 26641092]; HSPA8 (BioGRID) [PMID 26641092, 35831314]; HSPA9 (BioGRID) [PMID 26641092]; HSPD1 (BioGRID) [PMID 26641092, 35831314]; HSPE1 (BioGRID) [PMID 26641092]; HSPH1 (BioGRID) [PMID 26641092, 35831314]; HUWE1 (BioGRID) [PMID 26344197]; IFI16 (BioGRID) [PMID 26641092, 31665637].
U2AF2 interacts with IK (BioGRID) [PMID 22939629]; IL7R (BioGRID) [PMID 23151878]; ILF2 (BioGRID) [PMID 26641092]; ILF3 (BioGRID) [PMID 26641092]; IMPDH2 (BioGRID) [PMID 26641092]; INO80B (IntAct/BioGRID) [PMID 28561026, 32296183]; IPO5 (BioGRID) [PMID 35831314]; IQGAP1 (BioGRID) [PMID 26641092, 35831314]; ISG15 (BioGRID) [PMID 33024031]; ITFG1 (BioGRID) [PMID 25437307]; JMJD6 (IntAct/BioGRID) [PMID 28514442, 33961781]; JPT2 (BioGRID) [PMID 26641092]; JUN (IntAct) [PMID 25609649]; KHDC4 (IntAct/BioGRID/HPRD) [PMID 16189514, 32296183]; KHDRBS1 (IntAct/BioGRID) [PMID 22365833, 26641092]; KHDRBS3 (IntAct/BioGRID) [PMID 22365833]; KHSRP (BioGRID) [PMID 26641092]; KIF14 (BioGRID) [PMID 31586073]; KIF20A (BioGRID) [PMID 31586073]; KIF23 (BioGRID) [PMID 31586073]; KIF5B (BioGRID) [PMID 35831314]; KIFC1 (BioGRID) [PMID 26641092]; KPNB1 (BioGRID) [PMID 26641092]; KRAS (BioGRID) [PMID 27684187]; LAMB3 (IntAct/BioGRID) [PMID 26496610].
U2AF2 interacts with LAP3 (BioGRID) [PMID 26641092]; LARP1 (BioGRID) [PMID 26641092]; LARP7 (DIP) [PMID 20562857]; LASP1 (BioGRID) [PMID 26641092]; LCP1 (BioGRID) [PMID 26641092]; LGALS1 (BioGRID) [PMID 26641092]; LIG1 (BioGRID) [PMID 35831314]; LIN28A (IntAct) [PMID 34816099]; LMNA (BioGRID) [PMID 25948554]; LRPPRC (BioGRID) [PMID 35831314]; LRRC59 (BioGRID) [PMID 26641092]; LRRFIP1 (BioGRID) [PMID 26641092, 35831314]; LRRK2 (IntAct) [PMID 31046837]; LSP1 (BioGRID) [PMID 26641092]; LUC7L (BioGRID) [PMID 26186194]; LUC7L2 (BioGRID) [PMID 26186194, 26344197, 35831314]; LURAP1 (IntAct/BioGRID/HPRD) [PMID 16189514]; MALAT1 (BioGRID) [PMID 28973437]; MAP1B (HPRD) [PMID 16014633]; MAP1LC3B (IntAct) [PMID 20562859]; MAP2K3 (BioGRID) [PMID 27684187]; MAP4 (BioGRID) [PMID 35831314]; MAPK14 (BioGRID) [PMID 34709743]; MAPRE1 (BioGRID) [PMID 26641092]; MAPT (IntAct) [PMID 35063084].
U2AF2 interacts with MATR3 (BioGRID) [PMID 26641092]; MCM2 (BioGRID) [PMID 25963833]; MDH2 (BioGRID) [PMID 26641092]; MDM2 (BioGRID) [PMID 24798327]; MEN1 (BioGRID) [PMID 35850772]; METTL14 (IntAct/BioGRID) [PMID 29507755, 36597993]; METTL17 (BioGRID) [PMID 32877691]; METTL3 (IntAct/BioGRID) [PMID 29507755]; MEX3B (BioGRID) [PMID 29395067]; MICALL2 (BioGRID) [PMID 36307841]; MIER1 (BioGRID) [PMID 35831314]; MKI67 (IntAct/BioGRID) [PMID 26949251]; MKRN1 (BioGRID) [PMID 31640799]; MRE11 (BioGRID/HPRD) [PMID 11060040, 35831314]; MRPL15 (IntAct/BioGRID) [PMID 32296183]; MRPS9 (IntAct/BioGRID) [PMID 28514442, 33961781]; MRRF (BioGRID) [PMID 32877691]; MSN (BioGRID) [PMID 26641092]; MTHFD1 (BioGRID) [PMID 26641092]; MTNAP1 (BioGRID) [PMID 32877691]; MTX2 (BioGRID) [PMID 32877691]; MUC1 (IntAct) [PMID 22905162]; MVP (BioGRID) [PMID 26641092]; MYC (BioGRID) [PMID 29467282, 30415952, 35013218, 36424410]; MYCN (BioGRID) [PMID 35013218].
U2AF2 interacts with MYH9 (BioGRID) [PMID 35831314]; MYO1E (BioGRID) [PMID 35831314]; NAMPT (BioGRID) [PMID 26641092]; NCAPG (BioGRID) [PMID 35831314]; NCBP1 (IntAct/BioGRID) [PMID 26641092, 32960270, 35271311]; NCBP3 (IntAct) [PMID 32960270]; NCL (BioGRID) [PMID 26641092, 27049334]; NCOA5 (BioGRID) [PMID 26641092]; NEIL1 (BioGRID) [PMID 33961781]; NFX1 (BioGRID) [PMID 31059266]; NHERF1 (BioGRID) [PMID 26641092]; NKAPD1 (IntAct/BioGRID) [PMID 32296183]; NKTR (BioGRID) [PMID 35271311]; NONO (BioGRID/HPRD) [PMID 12403470, 21566083, 26344197, 26641092]; NOP56 (BioGRID) [PMID 12777385]; NPM1 (BioGRID) [PMID 26641092]; NR2C2 (BioGRID) [PMID 30463901]; NTRK1 (BioGRID) [PMID 25921289]; NUDT21 (BioGRID/HPRD) [PMID 11060040, 35831314]; NUMA1 (BioGRID) [PMID 26641092]; NUPR1 (BioGRID) [PMID 32780723]; NUSAP1 (BioGRID) [PMID 26641092]; NXF1 (BioGRID) [PMID 29395067]; OBSL1 (BioGRID) [PMID 24711643]; OGT (BioGRID) [PMID 32994395].
U2AF2 interacts with OTUB2 (BioGRID) [PMID 30662561]; P4HB (BioGRID) [PMID 26641092]; PA2G4 (BioGRID) [PMID 26641092]; PABPC1 (BioGRID) [PMID 26641092]; PABPC4 (BioGRID) [PMID 26641092]; PABPN1 (BioGRID) [PMID 26641092]; PAICS (BioGRID) [PMID 26641092]; PAK4 (IntAct) [PMID 29100370]; PARK7 (BioGRID) [PMID 26641092]; PARP1 (BioGRID) [PMID 35013556]; PCBP1 (BioGRID) [PMID 26641092, 27684187]; PCF11 (BioGRID) [PMID 35831314]; PCNA (BioGRID) [PMID 26641092]; PDAP1 (BioGRID) [PMID 26641092]; PDIA3 (BioGRID) [PMID 26641092]; PDIA6 (BioGRID) [PMID 26641092]; PELP1 (IntAct) [PMID 21326211]; PGK1 (BioGRID) [PMID 26641092]; PHB1 (BioGRID) [PMID 26641092, 27025967]; PHB2 (BioGRID) [PMID 26641092]; PHF5A (BioGRID) [PMID 27720643, 35831314]; PHGDH (BioGRID) [PMID 22939629]; PIN1 (BioGRID) [PMID 16055720]; PKM (BioGRID) [PMID 26641092]; PLEKHA4 (BioGRID) [PMID 31091453].
U2AF2 interacts with PLRG1 (BioGRID) [PMID 21536736]; PNN (IntAct/BioGRID) [PMID 26641092, 28514442, 33961781]; POC1A (BioGRID) [PMID 22939629]; POC5 (IntAct) [PMID 35709258]; POLDIP3 (BioGRID) [PMID 26641092]; POLR2A (DIP/BioGRID) [PMID 20562857, 21536736, 35831314]; PPIA (BioGRID) [PMID 26641092]; PPIB (BioGRID) [PMID 26641092]; PPIE (BioGRID) [PMID 26344197]; PPIL1 (BioGRID) [PMID 35271311]; PPP1R8 (BioGRID) [PMID 35271311]; PPP2R1A (BioGRID) [PMID 35831314]; PPP2R2A (BioGRID) [PMID 35831314]; PRC1 (BioGRID) [PMID 31586073]; PRDX1 (BioGRID) [PMID 26641092]; PRDX2 (BioGRID) [PMID 26641092]; PRKDC (BioGRID) [PMID 22939629]; PRKN (BioGRID) [PMID 35256949, 35509820]; PRMT1 (BioGRID) [PMID 35831314]; PRMT5 (BioGRID) [PMID 35831314]; PRNP (IntAct/BioGRID) [PMID 29791485]; PRPF19 (BioGRID) [PMID 21536736, 26641092, 35831314]; PRPF3 (IntAct/BioGRID/HPRD) [PMID 12456665, 22365833, 22939629, 32296183, 35271311]; PRPF4 (BioGRID) [PMID 35271311, 35831314]; PRPF40A (BioGRID/HPRD) [PMID 15456888, 16055720].
U2AF2 interacts with PRPF6 (BioGRID) [PMID 22939629, 35271311]; PRPF8 (BioGRID/HPRD) [PMID 11060040, 26641092, 35271311]; PSMA1 (BioGRID) [PMID 26344197]; PSMA2 (BioGRID) [PMID 26344197]; PSMA4 (BioGRID) [PMID 26344197, 26641092, 35831314]; PSMA5 (BioGRID) [PMID 26344197]; PSMB1 (BioGRID) [PMID 35831314]; PSMB4 (BioGRID) [PMID 26344197]; PSMB5 (BioGRID) [PMID 35831314]; PSMB6 (BioGRID) [PMID 35831314]; PSMB7 (BioGRID) [PMID 35831314]; PSMC1 (BioGRID) [PMID 35831314]; PSMC2 (BioGRID) [PMID 35831314]; PSMC6 (BioGRID) [PMID 35831314]; PSMD1 (BioGRID) [PMID 35831314]; PSMD10 (BioGRID) [PMID 35831314]; PSMD12 (BioGRID) [PMID 35831314]; PSMD13 (BioGRID) [PMID 35831314]; PSMD2 (BioGRID) [PMID 26641092, 35831314]; PSMD3 (BioGRID) [PMID 35831314]; PSMD6 (BioGRID) [PMID 35831314]; PSME1 (BioGRID) [PMID 26641092]; PSME2 (BioGRID) [PMID 26641092]; PSME3 (BioGRID) [PMID 29934401, 35831314]; PSPC1 (BioGRID) [PMID 26344197, 26641092].
U2AF2 interacts with PTBP1 (BioGRID/HPRD) [PMID 11060040, 26641092, 35831314]; PTPRC (BioGRID) [PMID 26641092]; PUF60 (IntAct/BioGRID/HPRD) [PMID 10866799, 16189514, 17353931, 22365833, 22939629, 25416956 and 3 more]; QKI (IntAct/BioGRID) [PMID 22365833]; RAB7A (BioGRID) [PMID 26641092]; RAC2 (BioGRID) [PMID 26641092]; RACK1 (BioGRID) [PMID 26641092]; RAF1 (BioGRID) [PMID 36244648]; RALY (BioGRID) [PMID 26641092]; RAN (BioGRID) [PMID 26641092]; RANBP3 (BioGRID) [PMID 35831314]; RANGAP1 (BioGRID) [PMID 26344197]; RARA (BioGRID) [PMID 26641092]; RBBP7 (BioGRID) [PMID 35831314]; RBFOX2 (IntAct/BioGRID/HPRD) [PMID 17289029, 22365833]; RBM10 (IntAct/BioGRID) [PMID 22365833, 35271311]; RBM11 (IntAct/BioGRID) [PMID 32296183]; RBM17 (IntAct/DIP/BioGRID) [PMID 17589525, 35831314]; RBM22 (BioGRID) [PMID 35271311]; RBM28 (BioGRID) [PMID 33961781]; RBM39 (IntAct/BioGRID) [PMID 16051665, 22365833, 28302793]; RBM4 (IntAct/BioGRID) [PMID 22365833]; RBM5 (IntAct/BioGRID) [PMID 22569250]; RBMX (BioGRID) [PMID 26641092]; RBMY1F (IntAct/BioGRID) [PMID 32296183].